# Bach2 (BTB and CNC homology, basic leucine zipper transcription factor 2) (part 1 of 5)

Organism: Mus musculus
Source: UniBind robust binding sites
Method: ChIP-seq peaks with a well-placed motif match, within 1000 bases of a transcription start site; from most of the collection's experiments

Genes with a site, most supported first (14792):
Fbxo30, Txnrd1, Gm38560, Tbk1, Blmh, ENSMUSG00000082706, Mafg, Gtf2a1, Mocos, Epb41l1, Gclm, Prdx1, Gm43020, Bicdl1, Lncpint, 2210408F21Rik, Gapdh, Gm12758, ENSMUSG00000086526, Gm44861, Aldoa, Trappc11, Rb1cc1, ENSMUSG00000090031, Pcmtd1,
Lactb2, Ptp4a1, Dst, Bend6, Arid5a, Inpp4a, Aox1, Cflar, Idh1, Pikfyve, Zfp142, Bcs1l, ENSMUSG00000093155, Abcb6, Cul3, Dock10, Agfg1, ENSMUSG00000093782, Sh3bp4, Lrrfip1, Ndufa10, Tmem37, Mgat5, Ubxn4, Tmem183a,
Acbd6, Rabgap1l, Zbtb37, Gas5, Gm26224, Atp1b1, Gm32569, Aldh9a1, Hsd17b7, 3110045C21Rik, Dcaf8, Cox20, ENSMUSG00000086350, Rab3gap2, Flvcr1, ENSMUSG00000097845, A330023F24Rik, Gm16897, Txlnb, Gm20655, Perp, Tnfaip3, Sgk1, Ncoa7, Nt5dc1,
Mfsd4b3-ps, Cdk19, Ascc3, Serinc1, Gcc2, Lims1, Ranbp2, Psap, Ppa1, Ipmk, Sbno2, Midn, Cirbp, ENSMUSG00000112110, Hsp90b1, Ttc41, ENSMUSG00000054027, Bltp3b, Metap2, Osbpl8, Rab21, ENSMUSG00000112301, Mdm2, Xpot, Ppm1h,
Mir8104, Ptges3, Myl6b, Nf2, Ap1b1, Ewsr1, Rhbdd3, Xbp1, Pold2, Ccm2, Actr2, Sertad2, Usp34, Fancl, Vrk2, Sptbn1, ENSMUSG00000085772, Sqstm1, Hspa4, Cdc42se2, Hint1, Guk1, Med9, Med9os, Specc1,
Zswim7, Ttc19, Ubb, ENSMUSG00000087120, Ndel1, Kcnab3os, Fxr2, Plscr3, Sgsm2, Myo18a, Ksr1, Adap2os, Psmd11, Pex12, Dusp14, Znhit3, Rnft1, Spag9, Psmd3, ENSMUSG00000085955, Nr1d1, Rara, Coasy, Kansl1, Taco1,
ENSMUSG00000085255, Arsg, Slc16a6, Sphk1, Mfsd11, Srsf2, Tnrc6c, Socs3, Cyth1, Actg1, Nploc4, Tex19.2, E2f6, Rock2, Rrm2, Adi1, Hbp1, Atxn7l1, Snx13, Tspan13, Pnpla8, Gm47096, Psma6, Actr10, Rbm25,
Psen1, Mideas, Entpd5, Bbof1, Rnf113a2, Psmc1, Gskip, Tmem179, Inf2, Ighv1-47, Lgals8, Sugct, Stard3nl, Gm42683, Elmo1, H3c6, BC005537, D130043K22Rik, Rreb1, Secisbp2, Gadd45g, Mxd3, B230219D22Rik, Ubqln1, ENSMUSG00000021557,
Tut7, ENSMUSG00000114354, Tent4a, Cast, 9330111N05Rik, Gm4211, Homer1, Gcnt4, Tnpo1, Ccdc125, ENSMUSG00000042590, Mocs2, Kctd6, Oxsm, Anxa7, Zmiz1, Gm47920, Ankrd28, Ccser2, Ghitm, Ddhd1, Mir5131, ENSMUSG00000115100, Ktn1, Spata13,
Ebpl, ENSMUSG00000102151, Ptk2b, Kctd9, Cdca2, Tsc22d1, Rgcc, Naa16, Kbtbd7, Dock9, Dap, Gm34529, Oxr1, Tmem65, Asap1, ENSMUSG00000099958, Slc39a4, Eif3d, Pla2g6, Maff, Tnrc6b, Rangap1, Mcat, Pced1b, Gm49437,
ENSMUSG00000116506, Atf1, Tmt1a, Dazap2, ENSMUSG00000097093, Smagp, Anks3, Dnaaf8, Hapstr1, Parn, Yars2, Med15, Abcf3, Gm15760, Map3k13, 1300002E11Rik, Etv5, Bdh1, Gm15743, Ubxn7, Fam162a, Mix23, Igsf11, Cip2a, Dzip3,
Cldnd1, Riox2, D16Ertd472e, Sod1, Synj1, Runx1, Gm21926, Snx9, Chd1, Srrm2, Pkd1, Unkl, Ergic1, ENSMUSG00000117575, Hsf2bp, Brd4, Dhx16, Supt3, Hsp90ab1, Abcc10, Satb1, Kat2b, Tgif1, Gm9320, Thumpd2,
Rhoq, Crem, ENSMUSG00000117359, Thoc1, Usp14, Rmc1, Mapre2, Srp19, Tmco6, Gnpda1, Spry4, ENSMUSG00000118257, Rbm27, Gm4013, Cep120, Gramd2b, Marchf3, Smim3, Txnl1, Nedd4l, Ark2n, ENSMUSG00000056682, Ctdp1, Gm50209, Cndp2,
Atg2a, Rasgrp2, Rtn3, Slc3a2, Fth1, Fads2, Zfand5, 1110059E24Rik, Abhd17b, Btaf1, Pdlim1, Dnmbp, Casp7, Ccdc186, ENSMUSG00000053117, Fam107b, Optn, Il15ra, Tubb4b, C8g, Sec16a, 0610009E02Rik, Ddx31, Gtf3c4, Sptan1,
Bbln, Zbtb6, Psmb7, Qtman, Stam2, Psmd14, Ssb, Scrn3, Cirsr, Wipf1, Nfe2l2, E030042O20Rik, Psmc3, Gm13778, Slc39a13, Cry2, Traf6, Srp14, Spata5l1, Bloc1s6, Bloc1s6os, Morrbid, Kiz, Gins1, Fam110a,
Srxn1, Csnk2a1, Bcl2l1, Oser1, ENSMUSG00000099632, Ttpal, Serinc3, 0610039K10Rik, Zfp64, Osbpl2, Adrm1, Mrgbp, Tcea2, Mrps28, Rpl22l1, ENSMUSG00000103827, Pik3ca, Mccc1, Mccc1os, Bbs12, Slc7a11, Cd1d1, Lmna, Psmb4, Psmd4,
Cdc42se1, Mllt11, Bola1, Amigo1, Rtca, Bcar3, Sec24d, Sec24b, Eif4e, Pkn2, Gm43646, 9530052C20Rik, Lmo4, Rps20, Gm24016, Bpnt2, Wwp1, Ufl1, Mdn1, Akirin2, Rpp25l, Vcp, Slc25a51, Alg2, Sec61b,
Abca1, Rad23b, Txn1, Ecpas, Kdm4c, ENSMUSG00000085482, Psip1, Dennd4c, Plaa, Pde4b, Nrdc, Mfsd2a, Stk40, Psmb2, Rps6ka1, Maco1, Efhd2, Gm29367, Fbxo2, H6pd, Gm9768, Kcnab2, Snhg26, Chpf2, Nub1,
Rheb, Mrpl33, Rnf4, Sh3bp2, Cpeb2, Gm43184, Gm43183, Smim14, Gm43552, ENSMUSG00000107195, Rbm47, Gm26725, Hnrnpd, Nudt9, Gm43545, Lrrc8b, Rpl5, Idua, Gm57857, Naa25, Tctn1, Pptc7, Atp2a2, 4932422M17Rik, Gm15747,
Gm42651, Gm43661, Pitpnm2, Psph, Cct6a, Clip2, Gm42884, Rfc2, Baz1b, Ywhag, Wipi2, Pomp, Slc7a1, Katnal1, St7, Hilpda, Ahcyl2, Akr1b1, Stmp1, Osbpl3, Snx10, Gprin3, Gadd45a, E230016M11Rik, 1600020E01Rik,
Isy1, Sumf1, Arl8b, Irak2, Zfand4, Hnrnpf, Rad52, ENSMUSG00000097831, Gm5112, Leng8, D030047H15Rik, Napa, Hif3a, Opa3, Gm44698, Tomm40, Pvr, ENSMUSG00000090075, Cadm4, Rps19, Egln2, Numbl, ENSMUSG00000084974, Zfp382, Ptov1,
Plekha4, Ppp1r15a, Herc2, Gm34121, 3110040N11Rik, Gm45016, Zfand6, 2610206C17Rik, Lrrc32, Pold3, Lrrc51, Rhog, Tmem41b, Zfp553, Zfp771, Zfp668, Inpp5a, Tspan4, Ctsd, Nap1l4, Map2k7, Gm49320, Ubxn8, Gsr, Pcm1,
Clcn3, ENSMUSG00000045746, Psd3, Zfp869, Zfp963, Map1s, Zfp617, Ap1m1, Misp3, Zswim4, Psmd7, Ist1, Ap1g1, Zfp1, Gcsh, Usp10, ENSMUSG00000092329, Snai3, Piezo1, Tcf25, Tomm20, Itgb1, Pde4a, Keap1, Elof1,
ENSMUSG00000111856, Herpud2, Gm29642, Slc37a2, Gm48081, Tbcel, Oaf, 2300009A05Rik, Gm16759, Hacd3, Tpm1, Atosa, Gsta4, Me1, A330041J22Rik, Syncrip, Rassf1, ENSMUSG00000102300, Lrrfip2, Cmtm6, Csrnp1, Rpsa, Rpl14, Ctnnb1, Cdk16,
Elf4, Zmat1, Phf8, Eif1ax, Rbbp7, Mybl1, Sgk3, Arfgef1, Terf1, Tram2, Gm28287, Lmbrd1, Cox5b, ENSMUSG00000102231, Mgat4a, Tsga10, Gm26805, Rev1, Cnot11, Tgfbrap1, AI597479, Uxs1, Gm31812, Hibch, Hecw2,
Gtf3c3, Hspd1, Hspe1, Mob4, Maip1, Tyw5, Kctd18, Gm20257, Mpp4, Als2, Fzd7, Sumo1, Nop58, Bmpr2, Nbeal1, Abi2, Cd28, Eef1b2, Ndufs1, ENSMUSG00000098850, Klf7, Creb1, Mettl21a, Gm28982, Ccnyl1,
2810408I11Rik, Plekhm3, ENSMUSG00000093843, Pnkd, Cnppd1, Retreg2, Dnajb2, Cab39, Psmd1, Eif4e2, Gigyf2, Atg16l1, Arl4c, Scly, Cops9, Dusp28, Capn10, Thap4, Atg4b, Phlpp1, Bcl2, Vps4b, Ptpn4, Zranb3, R3hdm1,
Mapkapk2, Mdm4, Gm29257, Snrpe, Atp2b4, Btg2, Arl8a, Ipo9, Nav1, Phlda3, Kif21b, Inava, Camsap2, Dennd1b, Uchl5, Ro60, Gm29170, Tpr, Odr4, Ivns1abp, Shcbp1l, Dhx9, Xpr1, Tor1aip2, Ralgps2,
ENSMUSG00000101905, Cacybp, 4933417C20Rik, Rc3h1, Prdx6, Suco, Prrc2c, Kifap3, Mpzl1, Rcsd1, ENSMUSG00000103242, Creg1, Uck2, ENSMUSG00000102909, ENSMUSG00000088246, Uap1, Gm37748, Uhmk1, 4930500M09Rik, Dusp12, Gm26620, B4galt3, Pfdn2, Nit1, Ly9,
Vangl2, Or10aa1, Fh1, Akt3, Desi2, Drc8, Ahctf1, ENSMUSG00000073486, Lin9, Cnih4, Wdr26, Lbr, Srp9, ENSMUSG00000102234, Capn2, Disp1, Gm37800, Mtarc2, Eprs1, ENSMUSG00000097261, Kctd3, Angel2, Spata45, Atf3, D730003I15Rik,
Slc30a1, Utp25, Mthfd1l, Akap12, Rmnd1, Dcph1, ENSMUSG00000019865, Vta1, Cited2, Ifngr1, Bclaf1, ENSMUSG00000069713, Hbs1l, Med23, Epb41l2, L3mbtl3, Echdc1, ENSMUSG00000110830, Cenpw, Zup1, ENSMUSG00000097742, Zbtb24, Cd164, Afg1l, Snx3,
Bend3, Qrsl1, Rtn4ip1, Atg5, Prep, Smpdl3a, P4ha1, Dnajb12, Chst3, Lrrc20, Sar1a, ENSMUSG00000112581, Tysnd1, Ddx21, Gm47257, Slc25a16, Hnrnph3, Pbld2, Ctnna3, Jmjd1c, Nrbf2, Ado, Cdk1, Zwint, Sumo3,
Gm49325, Ube2g2, Trappc10, Rrp1, Ptbp1, E130317F20Rik, Ndufs7, Dazap1, Adat3, Scamp4, Csnk1g2, Oaz1, Sppl2b, Lsm7, Gadd45b, Slc39a3, Sgta, Map2k2, Apba3, ENSMUSG00000090230, Mfsd12, Fzr1, Gna11, Tdg, Chst11,
Cry1, ENSMUSG00000112326, 1810014B01Rik, Arl1, Gm4925, Tmpo, Nedd1, Socs2, 5730420D15Rik, Btg1, Poc1b, Gm48768, ENSMUSG00000112082, Gm34983, Gm48851, Bbs10, Nap1l1, Phlda1, Thap2, Cnot2, Cct2, Yeats4, Gm48772, Cpsf6, Dyrk2,
Tmbim4, Lemd3, Gm36208, Atp23, Pip4k2c, Mars1, R3hdm2, Coq10a, Slc35e4, Nipsnap1, Nefh, Urgcp, Ube2d-ps, H2az2, ENSMUSG00000086839, Purb, Etaa1, ENSMUSG00000086468, Rab1a, Ugp2, Gm12043, B3gnt2, Zrsr1, ENSMUSG00000068314, Ccdc88a,
Gm12092, Gm8098, Stk10, Fgf18, Lcp2, Dock2, Rars1, Mat2b, Nudcd2, Hmmr, Pwwp2a, Ttc1, Ublcp1, Clint1, Trim7, Ifi47, ENSMUSG00000082116, Tbc1d9b, Canx, Hnrnph1, Rufy1, Zfp354c, Sec24a, Ube2b, Gm12204,
ENSMUSG00000093006, Skp1, Ccdc69, Slc36a1os, Atox1, G3bp1, Galnt10, 2810021J22Rik, Zfp39, ENSMUSG00000086063, Rnf187, Trim17, H2ac25, H2bc26, ENSMUSG00000106175, Trim11, 2310058D17Rik, Flcn, ENSMUSG00000087249, Rai1, 4930412M03Rik, Shmt1, Natd1, Map2k3, Map2k3os,
Ulk2, Akap10, Pigl, Cenpv, Zfp287, Hs3st3a1, Map2k4, Aurkb, Rnf227, Senp3, Tnfsf13os, Polr2a, Eif5a, Dvl2, Dhx33, Atp2a3, Haspin, Srr, Smg6, Wdr81, Inpp5k, Myo1c, Crk, Dbil5, Gemin4,
Taok1, Tlcd1, Mir7653, Pigs, Rnf135, ENSMUSG00000064856, Synrg, Mrm1, Myo19, Pigw, Vmp1, Ptrh2, Cltc, Dhx40, Gdpd1, Gm11479, Mtmr4, Srsf1, Gm11508, Vezf1, Msi2, C030037D09Rik, Coil, Dgke, Mmd,
Cox11, Stxbp4, Nme1, Nme1-nme2, Slc35b1, Gm29477, Zfp652, Phospho1, Gm11592, Mrpl45, ENSMUSG00000085586, ENSMUSG00000093004, Cisd3, Snora21, Rpl23, Rpl19, Hap1, Klhl11, Dnajc7, Nkiras2, Kat2a, Stat5a, Retreg3, Tubg1, Psme3,
Dusp3, Cfap97d1, Arhgap27, Gosr2, C130046K22Rik, Tlk2, ENSMUSG00000099681, Map3k3, Ccdc47, Smarcd2, Ern1, Nol11, Gm11714, Psmd12, Helz, ENSMUSG00000059706, Prkar1a, Mtnap1, Vcf1, Ush1g, Otop2, Mrpl58, Nt5c, Gga3, Mrps7,
Trim65, Ubald2, Prpsap1, Birc5, Sgsh, Slc26a11, Mir1932, Endov, A930037H05Rik, Chmp6, ENSMUSG00000043993, Mir6935, 0610009L18Rik, Hgs, Arl16, Mrpl12, Slc25a10, ENSMUSG00000086929, P4hb, Alyref, Anapc11, Aspscr1, Gps1, Rfng, Fasn,
Tex19.1, Ogfod3, Hexd, Narf, Wdr45b, Tbcd, Rab10os, Dnmt3a, Dnajc27, Adcy3, Atad2b, Laptm4a, Ttc32, Mycn, Ddx1, Nbas, Lpin1, Pdia6, Nol10, ENSMUSG00000114024, Adam17, Gm49586, Klf11, Sh3yl1, Acp1,
Dld, Cbll1, Nampt, F730043M19Rik, Ahr, Gm48236, Dock4, Zfp277, Dnajb9, Mir5627, Scfd1, Dtd2, Arhgap5, ENSMUSG00000064663, Sptssa, Cfl2, ENSMUSG00000113209, Ralgapa1, ENSMUSG00000046747, ENSMUSG00000092949, Brms1l, Mipol1, Mia2, Fbxo33, Fancm,
Gm47870, Mgat2, Rpl36al, 9330151L19Rik, Gm49383, Klhdc1, Klhdc2, Vcpkmt, L2hgdh, Dmac2l, Psma3, Timm9, 2700049A03Rik, Daam1, Prkch, Hif1a, Ppp2r5e, Wdr89, Zbtb1, Fut8, Gphn, Gm48226, Pals1, Atp6v1d, Eif2s1,
Pigh, Erh, Slc39a9, Cox16, Sipa1l1, Riox1, Gm26571, Acot2, Pnma1, Abcd4, Pgf, Nek9, Vash1, Angel1, Irf2bpl, Ahsa1, Vipas39, ENSMUSG00000106561, Adck1, Gm5655, Galc, Gm47439, Kcnk10, 1700064M15Rik, Gpr68,
Ccdc88c, Trip11, ENSMUSG00000093579, Lgmn, Itpk1, Syne3, ENSMUSG00000088789, Atg2b, Papola, Ccdc85c, Slc25a29, Ppp2r5c, Dync1h1, Gm35558, Hsp90aa1, Tecpr2, Cinp, Traf3, Eif5, Mark3, 2810029C07Rik, Trmt61a, Coa8, Bag5, Klc1,
Zfyve21, Xrcc3, Atp5mj, Btbd6, Brf1, Pacs2, ENSMUSG00000102524, ENSMUSG00000105438, Ncapg2, D430020J02Rik, Asb13, ENSMUSG00000053499, Pitrm1, Pfkp, Idi1, Gm48574, Gtpbp4, Dip2c, Lyst, B3galnt2, Psma2, Mrpl32, Rala, ENSMUSG00000113528, Epdr1,
Zkscan3, H2ac14-ps, H2bc14, H2ac15, H2bc15, ENSMUSG00000105580, Abt1, H2bc9, H3c7, H2bc8, H2ac8, H2bc4, H2ac6, ENSMUSG00000104997, Hfe, H1f2, H4c2, ENSMUSG00000075029, H3c1, Acot13, Tdp2, E2f3, Wrnip1, Serpinb9, Cdyl,
Cage1, Snrnp48, Txndc5, Bloc1s5, Gm47400, Smim13, Tmem170b, Hivep1, Gfod1, Sirt5, Ranbp9, Mcur1, Cd83, Dtnbp1, Mylip, Fam120a, Sema4d, Syk, Hrh2, ENSMUSG00000025867, Cltb, Rnf44, Uimc1, Zfp346, Pdlim7,
B4galt7, Ddx46, Pcbd2, Klhl3, Hnrnpa0, Golm1, Dapk1, Ctla2b, Gm49392, Ctla2a, Gm49391, Fancc, Ptch1, Zfp367, Gm47513, Cdc14b, Prxl2c, Ptdss1, Mterf3, Gm28557, Mrpl36, Slc12a7, Rfesd, Mctp1, Ccnh,
Rasa1, Zcchc9, Msh3, Dhfr, Zfyve16, Cmya5, Arsb, Gm47210, Wdr41, Zbed3, F2r, Iqgap2, Map1b, Gm26559, Mccc2, Rad17, ENSMUSG00000052293, ENSMUSG00000078941, Slc30a5, Mast4, 3830408C21Rik, Zswim6, Elovl7, Pde4d, Mir1904,
Ankrd55, Plpp1, Snx18, Ndufs4, Paip1, Atxn7, Il3ra, Gm47794, Ngly1, Top2b, Gm48163, Nr1d2, Rpl15, Nkiras1, Rtraf, Saysd1, Mrps16, Usp54, ENSMUSG00000099966, Ndst2, Camk2g, Gm30108, Ap3m1, Adk, Rps24,
Gm26660, Pde12, ENSMUSG00000096052, Mir7672, Appl1, Actr8, Dcp1a, Tkt, Sfmbt1, Ncoa4, Timm23, Parg, Arhgap22, Mapk8, Glud1, Shld2, Lgals3, Fbxo34, Ap5m1, Exoc5, Naa30, Pip4p1, Supt16, ENSMUSG00000097533, Mettl3,
Lrp10, ENSMUSG00000115767, Psmb5, Cdh24, Gm17606, Acin1, 1700123O20Rik, Ipo4, Tm9sf1, Gm49747, Tinf2, Gm49067, Dhrs1, Nop9, Cbln3, Khnyn, Cpap, Xpo4, Fgf9, Cab39l, Setdb2, Spryd7, Dleu2, ENSMUSG00000097997, ENSMUSG00000098626,
Wdfy2, Mir8098, ENSMUSG00000084465, Nuggc, Trim35, 1700001G11Rik, Dock5, ENSMUSG00000114446, Ppp3cc, Nudt18, Rb1, Itm2b, Sucla2, Lcp1, Akap11, Kbtbd6, Elf1, Sugt1, Tdrd3, Mzt1, Mir5130, Kctd12, ENSMUSG00000114980, Fbxl3, Mycbp2,
Obi1, Ndfip2, Dnajc3, Ipo5, Gpr183, Fbxo4, Tars1, Drosha, 6030458C11Rik, Otulin, Marchf6, Rpl30, ENSMUSG00000115685, ENSMUSG00000115811, Pabpc1, Azin1, Gm49077, Ebag9, Dscc1, Mtbp, Mrpl13, Zhx2, Derl1, Rnf139, Gm49356,
Sqle, Trib1, ENSMUSG00000097493, ENSMUSG00000098308, Kcnq3, Gm27242, Phf20l1, Trappc9, Ago2, Dennd3, Them6, Ly6e, Gm37042, Naprt, Ccdc166, Sack1h, Scrib, Puf60, Sharpin, Maf1, Dgat1, Adck5, Cpsf1, Tonsl, Myh9,
Cacng2, ENSMUSG00000092375, Mpst, Gga1, ENSMUSG00000084864, Pdxp, Triobp, Ddx17, Josd1, Cbx6, Npcd, Apobec3, ENSMUSG00000116125, Tab1, Rps19bp1, Tob2, Gm49476, Snu13, Smdt1, Serhl, Pacsin2, Prr5, 5031439G07Rik, Selenoo, Mapk11,
Sco2, Chkb, ENSMUSG00000079242, Gm44502, Rabl2, Zcrb1, Pphln1, Prickle1, Twf1, Hdac7, Ddx23, Rhebl1, Tuba1c, Fmnl3, Tmbim6, Larp4, ENSMUSG00000100084, Pou6f1, Gm49492, Cela1, Pcbp2, Atp5mc2, Mir688, Zfp263, Naa60,
Gm20695, Adcy9, Pam16, Hmox2, Alg1, Dexi, Litaf, Snn, Txndc11, Zc3h7a, Gspt1, Mir1945, Mpv17l, Pdxdc1, Marf1, Ube2v2, Dnm1l, Top3b, Ppm1f, Ypel1, Sdf2l1, Ube2l3, Thap7, Gm49785, Ranbp1,
Trmt2a, Dgcr8, Tango2, Gnb1l, Rtl10, Cdc45, Ufd1, A930003A15Rik, ENSMUSG00000099233, Gm49598, Ap2m1, Psmd2, Tra2b, Rfc4, ENSMUSG00000116733, Fam43a, Ppp1r2, Ncbp2, Ncbp2as2, Nrros, Wdr53, Fbxo45, Rnf168, Rubcn, Lmln,
Zfp148, 1700007L15Rik, Heg1, Hacd2, ENSMUSG00000116840, Parp14, Eaf2, Adprh, ENSMUSG00000097576, Tmem39a, Arhgap31, Gm49735, Nxpe3, Zbtb11, Pcnp, Tfg, Nsun3, Pros1, Gbe1, Nrip1, Mrpl39, Usp16, Cct8, B130034C11Rik, Donson,
Gm10785, Itsn1, Cryzl1, Atp5po, Rcan1, Morc3, ENSMUSG00000116927, Pigp, Ttc3, Dyrk1a, Ets2, Hmgn1, B3galt5, Scaf8, Ezr, ENSMUSG00000023809, Wtap, Wdr27, 1600012H06Rik, Psmb1, Zfp53, Tnfrsf12a, Pkmyt1, 9530082P21Rik, Tbc1d24,
Pgp, Nherf2, Zfp598, Noxo1, Gfer, Spsb3, Nubp2, Jpt2, Cramp1, Ift140, Telo2, Stub1, Wdr90, Nme4, Atp6v0e, Kifc5b, Phf1, Cuta, Nudt3, Gm49741, Rps10, Pacsin1, Ilrun, Snrpc, Bltp3a,
Anks1, Fkbp5, Brpf3, Gm49864, Srsf3, Gm16196, Tbc1d22b, Tmem217, Tmem217b, Gm28052, Btbd9, Gm50240, Wdr4, Gm50103, Pknox1, ENSMUSG00000093323, Gm49999, Pdxk-ps, Akap8l, Cd320, B3galt4, Slc39a7, Rxrb, Gm20427, Atf6b,
Dxo, Whr1, Nelfe, Skic2, Vwa7, Mir6973a, Gm16181, H2-D1, Abcf1, Rpp21, Trim39, Trim26, Cd2ap, Lrrc73, Srf, Pex39, Ccnd3, Treml4, Mocs1, Gm20540, Tbc1d5, Sgo1, Sh3gl1, Kdm4b, Ptprs,
Rpl36, Vmac, Dus3l, Rfx2, Fbxl17, Man2a1, Ankrd12, Ndufv2, Myl12a, Gm49909, Lpin2, Wdr43, ENSMUSG00000117637, Ypel5, Fam98a, Fez2, Atl2, Cdkl4, Mta3, Socs5, Msh2, Cul2, Gm7400, Zfp438, Zeb1,
ENSMUSG00000103138, Epc1, Rab18, Mpp7, Rock1, Mib1, Rbbp8, Gm50069, Cables1, ENSMUSG00000097440, Gprasp3, Npc1, Ss18, Taf4b, Rnf138, Zfp397, Zfp24, Slc25a46, ENSMUSG00000092124, Ammecr1l, Iws1, Map3k2, Wdr36, Nrep, Gm10549,
Fam13b, Kdm3b, Hspa9, Paip2, Gm50163, Ube2d2a, Gm41693, Pura, Taf7, Diaph1, Rnf14, Ndfip1, Mcc, Trim36, ENSMUSG00000103616, Fem1c, Tmed7, Eif1a, Tnfaip8, Hsd17b4, Gm33732, Phax, Aldh7a1, C330018D20Rik, Dctn4,
Rbm22, Synpo, Rps14, Napg, Wdr7, Nars1, ENSMUSG00000114210, Oacyl, Chmp1b, Gm50169, Mppe1, Tcf4, Mbd2, Elac1, Cxxc1, Rpl17, Gm23301, Snord58b, Smad7, Ier3ip1, ENSMUSG00000117732, Hdhd2, Adnp2, Naa12, Txnl4a,
Zfp516, Zfp407, Tesmin, Chka, ENSMUSG00000082848, Ndufs8, Gstp1, Ppp1ca, Gm50251, Clcf1, ENSMUSG00000117873, Pcx, Gm54420, Sart1, ENSMUSG00000117959, Rnaseh2c, Rela, Scyl1, Slc25a45, Dpf2, Gm42067, Syvn1, Mrpl49, Fau, Sac3d1,
Arl2, Sf1, ENSMUSG00000079467, Rps6ka4, Plcb3, Otub1, Cox8a, Mark2, Nxf1, Bscl2, B3gat3, Ahnak, Asrgl1, ENSMUSG00000024658, Patl1, Dtx4, Zfp91, Lpxn, Gm44505, Gcnt1, Ostf1, Nmrk1, D030056L22Rik, Tjp2, Fxn,
Pabir1, Rfx3, Cdc37l1, Rcl1, Ermp1, Stambpl1, ENSMUSG00000098742, Kif20b, Hectd2, Fgfbp3, Kif11, Hhex, Ffar4, Fra10ac1, Tm9sf3, Mms19, Ubtd1, R3hcc1l, Hps1, Erlin1, Ndufb8, Slf2, Kazald1, Poll, Dpcd,
Oga, Armh3, 4930505N22Rik, Ldb1, Fbxl15, Sufu, Cnnm2, Pdcd11, Atp5mk, Sh3pxd2a, Sfr1, Gsto1, Xpnpep1, Add3, Mxi1, ENSMUSG00000097636, Pdcd4, Cacul1, ENSMUSG00000092655, Grk5, Csf2ra, Rpp38, Suv39h2, Sephs1, Nudt5,
Cdc123, Vim, Stam, Stamos, Arl5b, Nsun6, Nebl, Mllt10, Msrb2, Otud1, Zmynd19, Nrarp, Anapc2, Ssna1, Man1b1, Uap1l1, Fbxw5, Bmyc, Tmem250, Pmpca, Entr1, Egfl7, Dipk1b, Pkn3, Zer1,
Lrrc8a, ENSMUSG00000100747, ENSMUSG00000050592, Swi5, Ciz1, Ptges2, Eeig1, Garnl3, Ralgps1, Fbxw2, Phf19, Traf1, Cntrl, Rc3h2, ENSMUSG00000108210, Arpc5l, Mmadhc, Gm13483, Nmi, Rif1, Arl5a, A430018G15Rik, Nr4a2, Baz2b, ENSMUSG00000086603,
Marchf7, Ly75, Rbms1, Tank, Gca, Cobll1, ENSMUSG00000086881, Ttc21b, Bbs5, Phospho2, Cfap210, Dcaf17, Mettl8, Hat1, Cdca7, Hnrnpa3, Gm24574, Rbm45, Nckap1, Zc3h15, Btbd18, Rtn4rl2, Ptpmt1, ENSMUSG00000091037, Harbi1,
Atg13, Trp53i11, Alkbh3, Api5, Trim44, Cat, Lmo2, Qser1, Pax6, Lpcat4, Emc7, Aqr, Spred1, Bahd1, Knl1, Dnajc17, Zfyve19, Ino80, Mapkbp1, Ehd4, Zfp106, Haus2, Lrrc57, Cdan1, Ccndbp1,
Pdia3, Catsper2, Serf2, Sord, Secisbp2l, Trpm7, Blvra, Ncaph, Nphp1, Anapc1, Zc3h8, Zc3h6, Gm10762, Chchd5, Slc20a1, Gm56350, Snrpb, Ptpra, Mrps26, 4930473A02Rik, Ddrgk1, Dnaaf9, Ap5s1, Rnf24, Crls1,
Gm14104, Tasp1, Kif16b, Rrbp1, Ovol2, ENSMUSG00000084837, Kat14, Pet117, Slc24a3, Xrn2, Gzf1, Cst3, Pygb, Nanp, Fkbp1a, ENSMUSG00000087433, Trib3, Plagl2, Asxl1, 2500004C02Rik, Necab3, E2f1, Raly, Itch, Procr,
Spag4, Phf20, Norad, Rab5if, Mtcl2, Rbl1, Manbal, Snhg17, Srsf6, Ift52, Sys1, Gm14302, Gm20458, Dnttip1, Wfdc3, Arfgef2, Cse1l, Slc9a8, Ube2v1, Cebpb, Gm14321, Ptpn1, Atp9a, Gnas, Atp5f1e,
Dido1, Ythdf1, Arfgap1, Ppdpf, Zbtb46, Tpd52l2, Uckl1, ENSMUSG00000088229, C030034L19Rik, Pag1, Impa1, Cyp7b1, Pde7a, ENSMUSG00000082766, Tnik, Mynn, Sec62, ENSMUSG00000097786, Phc3, Skil, Actl6a, Dnajc19, Ccna2, Cetn4, Gm43439,
Larp1b, Pgrmc2, Jade1, D3Ertd751e, Sclt1, Naa15, Rab33b, Gm38160, Gm37170, Gm30292, Pfn2, Siah2, 4930593A02Rik, Mbnl1, Miso1, Ssr3, Ift80, Smc4, Trim59, Gm26771, Tmem131l, Trim2, ENSMUSG00000106508, Rps3a1, Gm37933,
Lrba, Mettl25b, Isg20l2, 1700113A16Rik, Cct3, Tsacc, Khdc4, Gm43714, Ash1l, Dap3, Adar, Tpm3, Jtb, Dennd4b, Ilf2, Snapin, S100a3, S100a11, Pogz, ENSMUSG00000085956, Gm43554, H2ac21, H2ac20, Gm15444, ENSMUSG00000106431,
H4c14, Gm38227, Notch2, Phgdh, Tent5c, ENSMUSG00000053957, Man1a2, Sike1, Csde1, Nras, Bcas2, Phtf1, Phtf1os, Lrig2, ENSMUSG00000105659, Slc16a1, St7l, Capza1, Dennd2d, Lamtor5, Strip1, ENSMUSG00000078604, Csf1, Psma5, ENSMUSG00000085102,
Prpf38b, Slc72a1, Tlcd4, Abcd3, Dnttip2, Pde5a, Usp53, Camk2d, Larp7, Zgrf1, Rpl34, Gm42997, Hadh, Papss1, Ints12, Gstcd, Ddit4l, Mir1956, Rap1gds1, Gtf2b, Bcl10, Prkacb, Dnajb4, Zzz3, Rabggtb,
ENSMUSG00000065463, Zranb2, ENSMUSG00000105834, Tmem68, Tgs1, Plag1, Chchd7, Nsmaf, Plekhf2, Dpy19l4, Gem, Tmem64, Rmdn1, Manea, Map3k7, ENSMUSG00000083872, Pnrc1, Mob3b, C9orf72, ENSMUSG00000084828, Tzmp1, Dnaja1, Mir207, Smu1, Dcaf12,
Kif24, Nudt2, Fam219a, Dnai1, Atosb, Ccdc107, Rmrp, Gne, Grhpr, Fbxo10, Dcaf10, Trmo, Col15a1, Tex10, Smc2, Smc2os, ENSMUSG00000085654, Snx30, Slc31a1, Fkbp15, Bspry, Rgs3, Tmem268, Megf9, Tle1,
Zdhhc21, Rps6, Focad, Klhl9, Gm26566, Mtap, Caap1, Mysm1, ENSMUSG00000086251, Usp1, Pgm1, E130102H24Rik, Mier1, Slc35d1, Ttc4, Ssbp3, Cyb5rl, Mrpl37, Cc2d1b, Gm12743, Faf1, Spata6, Stil, Mast2, Hectd3,
Eif2b3, Ppih, Ppcs, Zmynd12, Nfyc, Zfp69, Smap2, Rlf, ENSMUSG00000086443, ENSMUSG00000087307, Akirin1, Mycbp, Rragc, Gm12905, Cdca8, Airim, Zc3h12a, Lsm10, Thrap3, Zmym6, Phc2, Azin2, ENSMUSG00000087575, Kpna6, Khdrbs1,
Zcchc17, Snrnp40, Mecr, Ythdf2, Trnau1ap, Snora73a, Snhg3, Eya3, Rpa2, Stx12, Gm13033, Wasf2, Sytl1, Tmem222, Cep85, Pdik1l, Man1c1, Ldlrap1, Clic4, Srrm1, Nipal3, Fuca1, Pithd1, Eloa, ENSMUSG00000059291,
Luzp1, Kdm1a, Ephb2, Cdc42, Eif4g3, Hp1bp3, Tmco4, Capzb, Ubr4, Crocc, Spen, Ddi2, Fhad1, Fbxo44, Exosc10, Srm, Cenps, Ube4b, Tmem201, Slc25a33, ENSMUSG00000084807, Spsb1, Eno1, Park7, Vamp3,
Camta1, Dnajc11, Klhl21, Plekhg5, Rpl22, Nphp4, Ski, Nadk, Cdk11b, Gm16023, Ssu72, Agrn, Cdk6, Krit1, Ankib1, Cdk14, Crot, ENSMUSG00000099209, Gm37153, A630072M18Rik, Rsbn1l, Ptpn12, Fgl2, Armc10, Fbxl13,
Napepld, Psmc2, Dnajc2, ENSMUSG00000105987, Pus7, Klhl7, Abcf2, Prkag2, 2900005J15Rik, Kmt2c, Xrcc2, Dnajb6, ENSMUSG00000053121, Hadha, Hadhb, ENSMUSG00000085099, Cenpa, Ost4, Cad, Eif2b4, Snx17, Nrbp1, Gm9970, Slc4a1ap, Supt7l,
Fosl2, Gm43312, Yes1, Pisd, Depdc5, Uvssa, Fam53a, ENSMUSG00000097271, Nelfa, Poln, Haus3, Mxd4, Fam193a, Add1, Mir7036b, Htt, D5Ertd579e, Wfs1, Qdpr, Med28, Zcchc4, Tbc1d1, Klf3, Rfc1, Lias,
Rpl9, Ube2k, Uchl1, Uchl1os, Nfxl1, Tec, Usp46, Srd5a3, Aasdh, Rufy3, Cox18, Ankrd17, Cdkl2, Uso1, Cxcl10, Scarb2, Septin11, Gm43173, ENSMUSG00000089809, Sec31a, Lin54, Gpat3, ENSMUSG00000087611, Aff1, Btbd8,
Dipk1a, Mtf2, ENSMUSG00000072769, Pcgf3, Tmem175, Gak, Chfr, Ep400, Gm15559, Pus1, Ttc28, Pitpnb, ENSMUSG00000099219, Gm27680, Srrd, Hps4, Oasl2, 2210016L21Rik, Sppl3, Gcn1, Suds3, ENSMUSG00000086047, Taok3, Wsb2, Rfc5,
ENSMUSG00000086075, Fbxw8, Tpcn1, Rasal1, Oas3, Gm43069, Ptpn11, Hectd4, Trafd1, Gm42020, Tmem116, Erp29, Mapkapk5, Adam1a, Gm42878, Aldh2, Gm42879, Acad12, Atxn2, Arpc3, Anapc5, Gm43412, Mlxip, Gm15751, Ogfod2,
ENSMUSG00000085433, Arl6ip4, Kmt5a, Ddx55, Gtf2h3, Eif2b1, Ncor2, Dhx37, Bri3bp, Ran, Nipsnap2, Nupr2, Gusb, Asl, Tmem248, Gm6598, Bcl7b, Por, Alkbh4, Orai2, ENSMUSG00000106190, Gnb2, ENSMUSG00000090873, Epo, Mepce,
Zkscan1, Zfp68, Gm42815, Get4, Chlsn, Zfand2a, Lfng, Gm43703, Ap5z1, Spdye4b, Rbak, Kdelr2, Gm20635, Daglb, Fam220a, Smim10l3, Lmtk2, Trrap, Pdap1, Bud31, Zfp655, Cdk8, Usp12, ENSMUSG00000104845, Gtf3a,
Ubl3, ENSMUSG00000106899, Gm15409, ENSMUSG00000108207, Gm15411, Uspl1, Mm2pr, Brca2, N4bp2l2, Pds5b, ENSMUSG00000097321, Dync1i1, Samtor, Fam3c, Wasl, Rbm28, Irf5, Nrf1, Ube2h, 1700095J07Rik, Tmem209, Ssmem1, Wdr91, Ssbp1, Zyx,
Pdia4, Zfp398, Zfp777, Zfp746, AI854703, Tax1bp1, Gm43966, Znrf2, Nod1, Gars1, Avl9, Nt5c3, Serbp1, Rnf103, Kdm3a, Immt, Gm44771, Usp39, Vamp5, Kcmf1, Gcfc2, Hk2, Aup1, Htra2, Tlx2,
Mrpl53, ENSMUSG00000087578, Mogs, Mob1a, Dguok, Tex261, Zfp638, Cct7, Pradc1, Snrpg, Pcyox1, C87436, Pcbp1, Gfpt1, H1f10, Gm5577, ENSMUSG00000106591, Rab7, Eefsec, ENSMUSG00000107561, Kbtbd12, Abtb1, Gm15612, Slc6a6, ENSMUSG00000108574,
Nr2c2, Rbsn, Eogt, Foxp1, Trnt1, Crbn, Mtmr14, Arpc4, Emc3, Fancd2, Brk1, Tatdn2, Raf1, ENSMUSG00000107994, Tmem40, Tmcc1, Gm43863, Zfp248, Il17ra, Pex26, Cops7a, Mir7045, ENSMUSG00000030337, Rad51ap1, Ferry3,
Parp11, Itfg2, ENSMUSG00000107946, Gabarapl1, ENSMUSG00000097675, Fam234b, Atf7ip, Gm44140, Aebp2, Cmas, St8sia1, Etnk1, Med21, Sinhcaf, Resf1, Clcn4, Mir5620, Trim28, Chmp2a, Selenow, Inafm1, Ccdc9, Arhgap35, Ppp5c, Mypop,
Vasp, Fosb, ENSMUSG00000108854, Polr1g, Ercc2, Arhgef1, Rabac1, Dedd2, ENSMUSG00000108523, Rab4b, Snrpa, Actmap, Sptbn4, Blvrb, Fbl, ENSMUSG00000109015, Plekhg2, Gmfg, Samd4b, Pak4, Acp7, Fbxo17, Hnrnpl, Actn4, Fam98c,
ENSMUSG00000099098, Kcnk6, Spint2, Dpf1, Zfp74, ENSMUSG00000063623, Zfp568, Capns1, E130208F15Rik, Nfkbid, Tmem147, Tmem147os, Usf2, Gm17077, Pepd, Nudt19, ENSMUSG00000097509, Pdcd5, Zfp619, Gm33989, 2410002F23Rik, Shank1, Emc10, Garin5a, Snrnp70,
Gys1, Ruvbl2, Rpl18, Lmtk3, Saal1, Prmt3, Atp10a, Mphosph10, Mcee, Tars3, Mef2a, Gm44686, Fanci, Zfp710, Rccd1, Man2a2, Furin, Blm, Gm44899, Cpeb1, Whamm, Btbd1, Tlnrd1, C230038L03Rik, Nars2,
Gab2, Alg8, Pak1, Thap12, ENSMUSG00000086477, Arrb1, Rab6a, Relt, Atg16l2, Stard10, Arap1, Xntrpc, Rnf121, Xndc1, Pgap2, Fhip1b, Mrpl17, Akip1, Swap70, Rnf141, Zbed5-ps, Psma1, Plekha7, Xylt1, Coq7,
Uqcrc2, Slc68a2, Cdr2, Mettl9, ENSMUSG00000053358, Ndufab1, Dctn5, Palb2, Tnrc6a, Tufm, Atxn2l, Cln3, Apobr, Ypel3, ENSMUSG00000055323, Ppp4c, Gm57854, Tmem219, Maz, Kif22, Mylpf, Stx4a, Kat8, Zfp696, Rusf1,
Rgs10, Tial1, Gm32816, Nsmce4a, Tacc2, Fam53b, Uros, Bccip, Ptpre, Pwwp2b, Gatd1, Cd151, Mrpl23, Kcnq1ot1, Gm14376, Mcoln1, Ctxn1, Elavl1, Gm7461, Gm6410, Lig4, Abhd13, Ing1, Ankrd10, Mir7238,
Tubgcp3, 4931415C17Rik, Mcph1, Gm21769, 2610005L07Rik, Golga7, Gm45412, Plekha2, ENSMUSG00000110148, Plpp5, Lsm1, Bag4, Rnf170, Hook3, Gm45692, Plpbp, ENSMUSG00000091154, Mak16, Gtf2e2, ENSMUSG00000049476, Leprotl1, Tnks, ENSMUSG00000054247, Vps37a, Cnot7,
Ufsp2, Cfap96, Irf2, Rwdd4a, Zfp866, Gm20422, Atp13a1, Lpar2, Ndufa13, Gatad2a, Slc25a42, Armc6, Sugp2, Rex1bd, Kxd1, Isyna1, Ccdc124, Ankle1, Bst2, Colgalt1, Zfp882, Cherp, Slc35e1, ENSMUSG00000097000, Large1,
Tom1, Gm45822, Mcm5, Mmaa, ENSMUSG00000097174, Otud4, Usp38, Noazfp, Gm18001, Gipc1, Ddx39a, Mir1199, Brme1, Cc2d1a, Yju2b, Trmt1, Nfix, Prdx2, Rnaseh2a, Thsd8, ENSMUSG00000118643, Hook2, Fbxw9, A230103J11Rik, Wdr83,
Wdr83os, Itfg1, Phkb, Lonp2, Siah1a, ENSMUSG00000074178, N4bp1, Cnep1r1, Cyld, Gm45640, Gm6658, Crnde, Mt2, Nup93, Herpud1, Gm15890, Psme3ip1, Rspry1, Ciapin1, Coq9, Dok4, Gm31518, Setd6, Cklf, Dync1li2,
ENSMUSG00000110630, Phaf1, Atp6v0d1, ENSMUSG00000104168, Agrp, Gm5914, Enkd1, 4933405L10Rik, Pskh1, Slc7a6os, Prmt7, Tango6, Vps4a, Gm16208, Pdf, Nqo1, Wwp2, Mlkl, Znrf1, Gabarapl2, Wwox, Cmc2, Cenpn, 1700030J22Rik, Gan,
Cmip, Mphosph6, ENSMUSG00000074065, Cotl1, 6430548M08Rik, Mir7687, Fbxo31, ENSMUSG00000097812, Cdt1, Aprt, Ankrd11, 2810013P06Rik, Spg7, Disc1, Tarbp1, Kbtbd3, Aasdhppt, Birc2, Cep57, Fam76b, Sesn3, Smco4, Chordc1, Pin1, Olfm2,
Ppan, Mrpl4, Fdx2, Gm49373, Swsap1, Zfp809, Septin7, Nfrkb, Rpusd4, Sir2l1, Gm25630, Siae, Spa17, Hspa8, Usp2, Cbl, H2ax, ENSMUSG00000105072, Gm48853, Hmbs, Hyou1, ENSMUSG00000111088, Arcn1, Ift46, Atp5mg,
ENSMUSG00000111082, Pafah1b2, Sik3, Bud13, Rexo2, Sdhd, Timm8b, Fdxacb1, Cfap68, Alg9, Mir34b, Mir34c, Acat1, Cul5, Gm16124, Fbxo22, Hmg20a, Peak1, Imp3, Prmt2ip, Cox5a, Fam219b, ENSMUSG00000097445, Ulk3, Clk3,
Ubl7, Adpgk, Parp6, Uaca, Pias1, Aagab, Iqch, Clpx, Mtfmt, Spg21, Plekho2, Polr2m, Tcf12, Nedd4, Pigb, Pigbos1, Fbxo9, Cilk1, Cgas, Bckdhb, Gm36278, Ibtk, ENSMUSG00000103715, Ube3d, Tbc1d2b,
Dipk2a, Gm37805, U2surp, Gm28424, Xrn1, ENSMUSG00000097777, Atp1b3, Rnf7, Rasa2, Slc25a36, Mrps22, Cep70, Gm38327, Stag1, Pccb, Cdv3, Aste1, Nek11, Wdr82, Rbm15b, Mapkapk3, Rbm6, Rhoa, Tcta, Impdh2,
Arih2, Uqcrc1, Shisa5, Cdc25a, Ptpn23, Prss50, Als2cl, Tmie, Clasp2, Glb1, Tmppe, Tgfbr2, Cmc1, Gm17399, Oxsr1, Exog, 4930516B21Rik, ENSMUSG00000111639, Slc25a38, Eif1b, D830035M03Rik, Nktr, Ano10, Zfp445, 1110059G10Rik,
Kif15, Tmem42, Gm9856, Gm49323, Usp9x, Ddx3x, Dock11, Slc25a5, Zbtb33, Stag2, Hprt1, Hmgb3, Vma21, Idh3g, Ssr4, Ikbkg, Klhl15, Yipf6, ENSMUSG00000098262, Abcb7, Atp7a, Cenpi, Huwe1, Tspyl2, Ubqln2
